# dorsal row of double row of wing sensilla

Organism: Drosophila melanogaster
Source: FlyBase phenotype annotations (phenotypic class, or the anatomical structure affected)

The dorsal component of the double row, consisting of two sensillum types: slender, singly-innervated mechanosensory bristles and multiply-innervated, recurved bristles that are involved in chemosensation.

Genes whose perturbation gives this phenotype (10):
- ab (abrupt): ab<1> PMID:7498790
- ct (cut): ct<6> PMID:8812116
- Dll (Distal-less): Dll<17> (somatic clone, somatic clone) PMID:9303541
- fu (fused): fu<1> PMID:9858670
- hh (hedgehog): hh<h9D> PMID:7958947
- l(2)gl (lethal (2) giant larvae): l(2)gl<4> PMID:7589802
- N (Notch): N<55e11> PMID:8787746
- sax (saxophone): sax<4> PMID:9006069
- sina (seven in absentia): sina<2> PMID:2146028; sina<3> PMID:2146028
- Su(H) (Suppressor of Hairless): Su(H)<2> PMID:8787746

Identifier: FBbt:00004332
Synonyms: dorsal double row
Parent terms: is a sensillum row; part of double row of wing sensilla
